import into nucleus
Saccharomyces cerevisiae S288C, Gene Ontology annotations

The directed movement of substances into the nucleus.

Identifier: GO:0051170
Synonyms: nuclear import; nuclear translocation
Parent terms: is a nucleocytoplasmic transport
Child terms with annotated genes: RNA import into nucleus (6); protein import into nucleus (65); proteasome core complex import into nucleus (1)
Aspect: biological process
Evidence codes: IEA electronic annotation; NAS non-traceable author statement

Genes annotated directly (2):
- KAP95 (karyopherin beta): involved in, NAS PMID:7622450; IEA
- SRP1 (karyopherin alpha): involved in, NAS PMID:7622450

Genes annotated directly: involved in, IEA (9):
- CRM1 (exportin CRM1)
- CSE1 (importin-alpha export receptor)
- KAP114 (karyopherin KAP114)
- KAP120 (karyopherin KAP120)
- KAP123 (karyopherin KAP123)
- NMD5 (Nmd5p)
- SSA1 (Hsp70 family ATPase SSA1)
- SSA2 (Hsp70 family chaperone SSA2)
- SXM1 (Sxm1p)

Complexes and other annotated entities (1):
- Importin complex, KAP60-KAP95: involved in, NAS PMID:7622450

Further genes annotated to more specific terms (60):
ACC1, ACL1, AHA1, ASM4, BCL1, BLM10, CMD1, DIF1, GPN2, GPN3, GSP1, GSP2, IWR1, KAP104, KAP122, MLP1, MLP2, MOG1, MTR10, NAP1, NIC96, NPA3, NSP1, NTF2, NUP1,
NUP100, NUP116, NUP120, NUP133, NUP145, NUP157, NUP159, NUP170, NUP188, NUP2, NUP42, NUP49, NUP53, NUP57, NUP60, NUP82, NUP84, NUP85, OPI10, PBS2, POM152, POM34, PSE1, RNA1, RTG2,
RTP1, RTT105, SEC13, SIS1, SRM1, SYO1, TPK1, WTM1, YDJ1, YRB1
